Gene set: MP_INCREASED_CD4_POSITIVE_CD25_POSITIVE_ALPHA_BETA_REGULATORY_T_CELL_NUMBER
Species: Mus musculus
Database: MSigDB 2026.2.Mm, Mammalian Phenotype Ontology
Description: a greater number of the CD4-positive, CD25-positive T cell subset which regulates overall immune responses as well as the responses of other T cell subsets through direct cell-cell contact and cytokine release
Exact source: MP:0010168

Members (37):
Arhgef1 Arl4d Arpc1b Bach2 C9orf72 Cd22 Cog6 Cttnbp2 Dcaf15 Diaph1 Dph6 Duoxa2 Foxn4 Gmds Hbs1l Hcfc2 Il27 Krt1 Lair1 Ltn1 Mmp20 Ncf2 Nfic Nup210 Pax5
Pclaf Pepd Pik3r1 Sh2b3 Siglecg Sik3 Spred1 Tap1 Tgfa Themis Zap70 Zscan10
